regulation of endopeptidase activity (GO:0052548)
Caenorhabditis elegans, WormEnrichr library GO Biological Process AutoRIF Predicted zscore

Set type: genes predicted for the term from their co-expression with genes already linked to it

Genes (200):
plc-1, cls-3, Y43F8C.3, tbc-8, unc-44, sup-37, nca-2, unc-31, rbc-1, F53C3.6, dmsr-1, ilcr-1, lrk-1, let-526, unc-79, dpy-21, F25F8.1, vhp-1, abts-3, sma-9, nrx-1, dgk-3, hda-4, ncam-1, tax-6,
nhr-4, K02A6.3, ptp-3, unc-53, unc-9, zfh-2, snx-27, nep-11, akap-1, unc-73, DH11.5, gpa-7, daf-19, unc-10, dip-2, glb-24, F46H5.4, Y41D4A.7, rig-1, cdh-1, bug-1, aat-3, cfi-1, twk-2, xbx-5,
C14A11.2, madd-2, F33G12.6, magi-1, F26F12.3, zfp-1, nhr-157, toe-4, cnt-2, unc-18, dop-6, unc-26, lin-17, soem-1, mnk-1, unc-14, unc-36, C03H5.6, H10E21.5, rpm-1, marc-5, ckr-2, mfsd-6, attf-4, mig-38,
unc-7, gbb-1, nhr-88, syd-1, sipa-1, ptl-1, jph-1, R04E5.8, unc-103, F21D12.3, rsf-1, glb-25, egl-27, arcp-1, mpz-1, T28B11.1, F32B5.7, jip-1, unc-80, rpi-2, kpc-1, myrf-2, nhr-20, daf-3, pde-3,
unc-13, egl-10, eat-4, tpa-1, gfrl-1, klc-2, olrn-1, tba-5, aex-3, lrp-2, spc-1, cam-1, mgl-2, lev-10, syg-1, F28C1.3, zoo-1, M02E1.1, dop-5, lin-14, unc-104, K09F5.6, wdfy-3, tub-2, pmk-2,
K05F1.6, prhg-1, gpcp-1, pdfr-1, egl-8, nsy-1, unc-51, lgc-39, ptp-1, camt-1, F28E10.1, ckk-1, vab-15, cdka-1, F10E7.9, F53C3.5, dyn-1, rbf-1, mgl-3, trp-2, Y64G10A.7, pkn-1, dmsr-8, miz-1, C24A8.6,
rgs-6, lin-59, cla-1, qui-1, pitp-1, K10C3.4, nurf-1, dgk-5, jac-1, cpna-5, jnk-1, plx-1, unc-64, F54C8.6, max-1, kvs-3, daf-4, acr-5, R06C1.6, lst-6, T04C9.1, ten-1, ncx-4, seb-3, nlr-1,
trk-1, dep-1, plx-2, grk-2, kcc-2, unc-33, unc-16, daf-5, slo-1, egl-2, nhl-3, Y39G10AR.11, unc-2, klp-4, apa-2, M03C11.1, ddr-2, ZK1307.7, gap-1, unc-70, ida-1, Y54G2A.26, fmil-1, Y57G11C.18, dgk-1
